# PDZK1

Organism: Homo sapiens
Source: Harmonizome dataset Pathway Commons Protein-Protein Interactions
Set type: interacting protein
Association: protein-protein associations from low-throughput or high-throughput protein-protein interaction data
Measurement: association by data aggregation

PDZ domain containing 1. This gene encodes a PDZ domain-containing scaffolding protein. PDZ domain-containing molecules bind to and mediate the subcellular localization of target proteins. The encoded protein mediates the localization of cell surface proteins and plays a critical role in cholesterol metabolism by regulating the HDL receptor, scavenger receptor class B type 1. Single nucleotide polymorphisms in this gene may be associated with metabolic syndrome, and overexpression of this gene may play a role in drug resistance of multiple myeloma. Pseudogenes of this gene are located on the long arm of chromosome 1. Alternatively spliced transcript variants encoding multiple isoforms have been observed for this gene. [provided by RefSeq, Jan 2011] (NCBI Entrez Gene Database, 5174)

Genes (35):
SLC26A6, ABCC4, CFTR, FARP2, PTGIR, ABCC2, UBE2I, SLC22A12, GUCY2C, SSTR5, SLC22A5, SLC34A3, AKAP10, SLC22A11, SLC17A1, CDC37, APP, KIRREL1, CLCN3, HNF4A, AKT1, GRB2, NHERF2, ABCA1, PEX5,
GFAP, SLC15A2, SCARB1, SLK, SLC9A3, SLC22A4, PDZK1IP1, SLCO1A2, BCR, NHERF1

Link: http://www.ncbi.nlm.nih.gov/gene/5174
